network-forming collagen trimer
Homo sapiens, Harmonizome dataset GO Cellular Component Annotations

A collagen trimer that forms networks. (Gene Ontology, GO_0098642)

Link: http://amigo.geneontology.org/amigo/term/GO:0098642
Set type: cellular component
Association: gene-cellular component associations from curated gene annotations
Measurement: association by literature curation

Genes (7):
COL4A4 COL4A3 COL4A5 COL4A6 COL4A1 COL4A2 COL8A1
